Organism: Caenorhabditis elegans
Source: WormEnrichr library GO Biological Process GeneRIF Predicted zscore
Set type: genes predicted for the term from their co-expression with genes already linked to it

Genes (200):
glr-1, sipa-1, daf-7, znf-474, mgl-3, kcnl-3, T12A7.2, cest-19, unc-73, mec-9, marc-5, unc-79, cab-1, klp-13, K02F2.5, apt-9, egl-2, tbc-16, Y106G6G.2, T06G6.3, egl-8, glc-3, tyra-3, clh-2, twk-17,
gcy-32, pitp-1, W05F2.7, kvs-1, lgc-4, che-3, ubc-17, sbt-1, nlp-21, C26D10.6, B0222.1, lgc-58, nep-21, mec-18, degt-1, pde-4, lron-5, unc-14, che-12, mec-1, ckr-2, unc-9, dgk-1, rga-6, npr-29,
gbb-2, ptp-3, F54G2.1, dop-5, frpr-9, dgk-5, frm-8, shl-1, exp-2, kcc-2, slo-2, pghm-1, R02D5.6, tig-2, unc-77, rgs-6, unc-25, F21D12.3, F37A4.6, twk-2, shk-1, dop-2, lge-1, F02C12.2, unc-31,
rbf-1, trk-1, qui-1, F10E7.9, srsy-2, unc-7, cpna-5, tom-1, gcy-18, gar-2, mpz-1, tmc-1, lev-10, mec-4, acr-12, kcnl-1, unc-10, unc-104, klp-4, olrn-1, unc-41, acy-2, tbc-18, pde-1, unc-18,
cla-1, T28D6.5, gcy-8, kvs-2, madd-4, ZC443.4, sol-1, tbc-8, slo-1, R13H7.2, ilcr-1, unc-2, dmsr-1, cdka-1, pdfr-1, amt-3, ida-1, Y73F8A.5, snt-4, nrx-1, ncx-4, kin-29, dmsr-8, T09B9.3, flp-1,
plc-1, cha-1, eat-4, unc-36, ZC581.9, nca-2, nep-11, npr-18, arcp-1, lim-4, lgc-39, gbb-1, F28E10.1, T27A10.2, snet-1, F44G4.7, jnk-1, lgc-38, Y9C2UA.1, dgk-3, tpa-1, DH11.5, seb-3, aex-3, jip-1,
aexr-3, scd-2, npr-16, syd-1, npr-2, inpp-1, shw-1, unc-80, ift-139, twk-43, rhgf-1, F32B5.7, mec-7, gcy-15, kin-1, C34B4.3, atln-2, nhr-158, pll-1, ser-2, clip-1, sphr-1, tag-180, acr-2, F57C7.4,
unc-13, glb-24, bug-1, fbxa-24, gpr-158, ptl-1, nlp-99, tmem-132, kvs-3, prhg-1, daf-37, nmr-2, npr-28, unc-58, lgc-56, K05F1.6, xbx-9, K09E4.4, glr-5, flp-9, unc-103, mfsd-6, irld-2, abts-3, lim-9

Gene set: cGMP metabolic process (GO:0046068)
